Organism: Homo sapiens
Source: miEAA, GO Annotations indirect mature

microRNAs (55):
hsa-miR-557, hsa-miR-3190-5p, hsa-miR-125a-5p, hsa-miR-4793-3p, hsa-miR-548bb-3p, hsa-miR-30c-5p, hsa-miR-548at-3p, hsa-miR-33b-5p, hsa-miR-507, hsa-miR-548ay-3p, hsa-miR-7844-5p, hsa-miR-193b-3p, hsa-miR-331-5p, hsa-miR-126-5p, hsa-miR-215-5p, hsa-miR-3689f, hsa-miR-548z, hsa-miR-30e-5p, hsa-miR-30a-5p, hsa-miR-4252, hsa-miR-944, hsa-miR-20a-3p, hsa-miR-6891-3p, hsa-miR-6072, hsa-miR-7703,
hsa-miR-483-3p, hsa-miR-767-5p, hsa-miR-676-5p, hsa-miR-4496, hsa-miR-193a-3p, hsa-miR-8079, hsa-miR-30b-5p, hsa-miR-3689e, hsa-miR-1282, hsa-let-7b-5p, hsa-miR-3689a-5p, hsa-miR-192-5p, hsa-miR-1245a, hsa-miR-4701-5p, hsa-miR-30d-5p, hsa-miR-548h-3p, hsa-miR-548ac, hsa-miR-3145-3p, hsa-miR-340-5p, hsa-miR-33a-5p, hsa-miR-8062, hsa-miR-6509-5p, hsa-miR-4714-3p, hsa-miR-500a-3p, hsa-miR-455-3p,
hsa-miR-548d-3p, hsa-miR-216b-5p, hsa-miR-3689b-5p, hsa-miR-588, hsa-miR-4275

microRNA set: phosphoacetylglucosamine mutase activity (GO:0004610)
